GO term: galactose binding
Species: Homo sapiens
Database: Gene Ontology annotations
Description: Binding to aldohexose galactose (galacto-hexose), a common constituent of many oligo- and polysaccharides.
Identifier: GO:0005534
Parent terms: is a monosaccharide binding
Aspect: molecular function
Evidence codes: IDA direct assay; NAS non-traceable author statement; TAS traceable author statement

Genes annotated directly (4):
- ENG (endoglin): enables, IDA PMID:3262645
- COLEC12 (collectin subfamily member 12): enables, NAS PMID:11564734
- LGALS9 (galectin 9): enables, TAS PMID:9045665
- GALK1 (galactokinase 1): enables, IDA PMID:14596685
